Organism: Homo sapiens
Source: PTMsigDB
Category: kinase substrate sites from in vitro kinase-to-phosphosite screens

Substrates and sites (103):
- ACTB (actin beta): T203
- ALDOA (aldolase, fructose-bisphosphate A): T119; T49; T52
- ANP32E (acidic nuclear phosphoprotein 32 family member E): S104; T105
- ANXA2 (annexin A2): S22
- ANXA5 (annexin A5): T111
- ATP5F1A (ATP synthase F1 subunit alpha): S176
- CAST (calpastatin): S610
- CCT3 (chaperonin containing TCP1 subunit 3): S206; T421
- CCT5 (chaperonin containing TCP1 subunit 5): S51
- CCT8 (chaperonin containing TCP1 subunit 8): S143
- CKB (creatine kinase B): T322
- CLINT1 (clathrin interactor 1): T271
- CTNND1 (catenin delta 1): S230
- CTTN (cortactin): S117; T323
- DNAJC9 (DnaJ heat shock protein family (Hsp40) member C9): S215
- DYNLRB1 (dynein light chain roadblock-type 1): T67; T56
- EEF1D (eukaryotic translation elongation factor 1 delta): T125; T129
- EEF2 (eukaryotic translation elongation factor 2): S418
- EIF2S3 (eukaryotic translation initiation factor 2 subunit gamma): T41
- EIF3J (eukaryotic translation initiation factor 3 subunit J): S20; T33
- EIF5A (eukaryotic translation initiation factor 5A): S23; T17
- ENO1 (enolase 1): S272; T72; T100
- EPRS1 (glutamyl-prolyl-tRNA synthetase 1): T737
- G3BP1 (G3BP stress granule assembly factor 1): S253
- GAPDH (glyceraldehyde-3-phosphate dehydrogenase): T154
- HDGF (heparin binding growth factor): T184
- HNRNPA1 (heterogeneous nuclear ribonucleoprotein A1): S158; S22; S365; S368
- HNRNPA2B1 (heterogeneous nuclear ribonucleoprotein A2/B1): T159; T140
- HNRNPK (heterogeneous nuclear ribonucleoprotein K): S89; T39
- HNRNPU (heterogeneous nuclear ribonucleoprotein U): S780; T535; T563
- HSP90AA1 (heat shock protein 90 alpha family class A member 1): S476; T624
- HSP90AB1 (heat shock protein 90 alpha family class B member 1): T637
- HSP90B1 (heat shock protein 90 beta family member 1): S447
- HSPA4L (heat shock protein family A (Hsp70) member 4 like): S579
- HSPA8 (heat shock protein family A (Hsp70) member 8): S362
- HSPB1 (heat shock protein family B (small) member 1): T180; T91
- ILF3 (interleukin enhancer binding factor 3): T188
- IQGAP1 (IQ motif containing GTPase activating protein 1): T582
- KRT18 (keratin 18): T404
- LARS1 (leucyl-tRNA synthetase 1): T721
- LDHB (lactate dehydrogenase B): S44
- LRRFIP1 (LRR binding FLII interacting protein 1): T82
- MAP4K5 (mitogen-activated protein kinase kinase kinase kinase 5): S400; S457; S434; S174; S845
- MAT2B (methionine adenosyltransferase 2 non-catalytic beta subunit): S9
- MTA2 (metastasis associated 1 family member 2): S433
- MYG1 (MYG1 exonuclease): T53
- MYH9 (myosin heavy chain 9): S304
- NUCLEOLIN (nucleolin multifunctional protein): T464
- OGA (O-GlcNAcase): S848
- P4HB (prolyl 4-hydroxylase subunit beta): S88
- PA2G4 (proliferation-associated 2G4): T386
- PABPC1 (poly(A) binding protein cytoplasmic 1): T319; T379
- PGAM1 (phosphoglycerate mutase 1): S189
- PHGDH (phosphoglycerate dehydrogenase): S14; T78
- PKM (pyruvate kinase M1/2): S346; S100; T95
- PLS3 (plastin 3): S339
- POLD2 (DNA polymerase delta 2, accessory subunit): S15
- PSMD4 (proteasome 26S subunit ubiquitin receptor, non-ATPase 4): S358
- Q58FF6: S34
- Q5VTE0: S224; T226; T227; T269
- RPL17 (ribosomal protein L17): S111
- RPL29 (ribosomal protein L29): T151; T155
- RPL3 (ribosomal protein L3): S265; T189
- RPL8 (ribosomal protein L8): S14
- RPS14 (ribosomal protein S14): T140
- RPS16 (ribosomal protein S16): T118
- RPS17 (ribosomal protein S17): S113
- RPS18 (ribosomal protein S18): T60
- RPS20 (ribosomal protein S20): T6
- RPS27A (ribosomal protein S27a): T22
- RPS28 (ribosomal protein S28): T21
- RPS29 (ribosomal protein S29): S9
- RPS3 (ribosomal protein S3): S104; T242
- RPS3A (ribosomal protein S3A): S238
- RPS4X (ribosomal protein S4 X-linked): S204; T184
- RPS7 (ribosomal protein S7): S119; T121; T123
- RPS8 (ribosomal protein S8): S159
- RPSA (ribosomal protein SA): S2
- RRM1 (ribonucleotide reductase catalytic subunit M1): S780; T751
- RRP1B (ribosomal RNA processing 1B): S404
- RUVBL2 (RuvB like AAA ATPase 2): T3; T7
- SERBP1 (SERPINE1 mRNA binding protein 1): S202
- SET (SET nuclear proto-oncogene): S141
- SF3A1 (splicing factor 3a subunit 1): S506
- SLC3A2 (solute carrier family 3 member 2): S134
- SLC7A5 (solute carrier family 7 member 5): T45
- SNRPD1 (small nuclear ribonucleoprotein D1 polypeptide): T57
- SNX6 (sorting nexin 6): S316
- SSB (small RNA binding exonuclease protection factor La): S325
- STIP1 (stress induced phosphoprotein 1): T145
- TFRC (transferrin receptor): S10; S19; S24
- TJP1 (tight junction protein 1): T1087
- TMPO (thymopoietin): T137
- TPD52L2 (TPD52 like 2): T146
- TPI1 (triosephosphate isomerase 1): S21; T28; T76; T173; T176; T178
- TSLIG3B (tRNA splicing ligase complex subunit 3B): T264; T265
- TUBB4A (tubulin beta 4A class IVa): T312
- TUBB4B (tubulin beta 4B class IVb): T55
- TUFM (Tu translation elongation factor, mitochondrial): T107; T430
- UBA1 (ubiquitin like modifier activating enzyme 1): T642
- YBX3 (Y-box binding protein 3): T286; T158
- YWHAE (tyrosine 3-monooxygenase/tryptophan 5-monooxygenase activation protein epsilon): T114
- YWHAZ (tyrosine 3-monooxygenase/tryptophan 5-monooxygenase activation protein zeta): T205

Kinase: MAP4K5.KHS1 (mitogen-activated protein kinase kinase kinase kinase 5)
